Organism: Homo sapiens
Source: Enrichr library Rummagene kinases
Set type: gene sets mined from supplementary tables of open-access papers
Resource: https://rummagene.com/

Genes (536):
PALM, LIMCH1, CAMK1D, NBL1, CDK5R1, ABCA3, FNDC5, DNAJC5, RCAN2, ARRDC2, LRP11, FGFR2, TSPYL5, KLHL1, TNNT1, RASGEF1C, GLT1D1, NCAM2, SLK, AKAP6, RAP1GAP, LPIN1, MLF2, KIF12, HR,
PTPN4, REEP1, OGDHL, ADCY1, EMX1, VTI1B, HSP90AB1, KCNJ3, ACVR1C, CCK, ANK3, PIAS1, NDST3, LMTK1, SLC30A4, EIF4G3, KIF5A, GABRA1, STMN3, OPRK1, PEX5, APLP1, PITPNM2, SLC16A8, MCF2L,
REPS2, PHAF1, MYO5A, LYNX1, CLCN4, SEC31B, PYGM, SLC24A2, CELSR3, PTPRT, ABHD6, CLTB, KCNK12, FOXP2, MAN2A2, TESK2, AK5, ANKRD11, GABBR2, SYT4, SPOCK2, ADRB1, TF, DDHD1, SH3GL2,
SH3GL3, FBXO27, KCNJ9, KCNIP2, PRRT2, SULT4A1, CDK5R2, GABRB3, ATP6V1H, CACNB2, SPTBN2, SETD3, FNBP1, HS6ST3, KCTD1, PKP4, HSF4, NFYB, AGAP2, RASL10B, KCNB1, RHOBTB2, MAP2, CRHBP, HECTD2,
MICOS10-NBL1, INF2, KLHL3, MAP4, RASGRF2, PI4KA, SCN1B, CNTN2, CNP, KIAA0513, SIK3, GNB3, PANX2, STMN2, PPP1R9A, SCRN1, GJB6, SLC1A6, ZBTB7A, ATP9A, LONRF2, GPD1L, ANK1, REEP2, CKB,
TRPV6, DUSP9, DAPK2, HERC1, MAP7D2, PRKCZ, MPP2, VSNL1, WNT10B, SRGAP3, TUB, ZNF667, STXBP6, PGBD5, CPNE5, PACSIN1, WIF1, VPS53, PDE1A, PHYHIP, AP3M2, RIPOR1, ABCC8, ELMO1, RASAL1,
DRD1, SHANK1, PAQR5, HYAL1, APBA1, NRXN2, CDH22, NALCN, TIAM1, CHRD, KCNC4, OPTN, FOXP1, NR3C2, NEBL, ATP1B1, RTN1, KCNAB1, RUSC2, LGI3, ABHD10, ARFGEF3, GABRA5, ABCG4, RUNX1T1,
JAKMIP1, MGAT3, PNMA3, CACNA2D2, AMPD2, CDKL2, LYSMD2, PDE10A, TTLL7, PFKM, GPRASP1, NDRG4, SPTBN4, MYH11, ANKRD39, BIN1, LRRC56, SYNGR3, RPS6KA2, CCDC92, CPNE7, CCKBR, SLC8A1, TMCC1, GARNL3,
TCF25, DPP6, NMNAT2, MGAT5B, OXCT1, ESYT3, KCNMB4, SLC12A5, KCNA4, ME3, TRIM2, PLXNA4, ADRA2A, RAB6B, S1PR5, GPR62, CNNM2, FAM171B, GALNT14, MAFG, BASP1, ADARB1, SCN3B, PRKCG, SPHKAP,
TBR1, NTSR2, SLC26A8, GPR162, NRSN1, GABBR1, KCND3, VPS36, SPTBN1, SRPK2, ST6GAL2, ETS2, HIVEP2, PPP1R1A, KCNMB2, LMO3, STK32C, CPLX2, ARF3, NRXN3, PAFAH1B1, SHANK2, DYNC1H1, CAMK2N2, APC,
CORO6, SYT2, TBC1D13, PAFAH1B2, INA, ATP6V1C1, POU6F1, CLIP4, GFRA2, EIF4ENIF1, SYCE1, MAGEE1, ZNF536, SST, ST18, CTNNA2, KLHL35, BEX3, CHD5, MEF2D, CDC42BPA, SLC45A3, UBE2E2, CADPS, DEF8,
DOCK9, SRRM3, GAD1, POU6F2, YPEL4, LCOR, KCNC1, INPP5F, RALGPS1, GRIA4, PVALB, ADAM11, GNB5, HTR2A, TOX2, JMY, LINC02210-CRHR1, FOXP4, GRIN2A, NELL1, RANBP6, PRKAA2, INSM2, WDFY3, CAMKK1,
TMEM121B, ZBTB4, GRM4, PCDH7, NFASC, PNMA1, BHLHE22, SLC6A1, TRIM3, FAIM2, AQP11, RAB11FIP4, MYLIP, TPD52L1, NRXN1, OPCML, HS3ST2, RGS20, DGKH, LRRC3B, SLC60A1, ERBB3, CALY, ATP2B2, OR2L13,
SLC2A13, GPRIN1, DNAJC6, ST3GAL5, LRRC20, SNN, LIPE, RAPGEFL1, KCNV1, TACC1, RHBDL1, ACSL6, KCNAB2, OVOL2, PRX, ABR, RTN2, GRM2, STEAP2, PAK3, ATXN1, JAKMIP3, RASGEF1A, FLT3, CPNE6,
KLHL36, MATK, HPCAL4, RGS11, ANKRD2, MPHOSPH8, APBB1, DTX1, HMOX2, PLEKHB1, ACVR2A, NPY1R, RNF44, CELSR2, SYT1, NOS1AP, PAQR6, RIMS3, RASGRP1, FLT1, ANKS1B, RAB11FIP2, RAB3B, EIF4E3, BCAS1,
HSP90AB3P, PAK5, ADCY5, FBXL2, TSPOAP1, PUM1, SORCS3, PHACTR3, HHIP, KCNA2, NEFM, KIF6, TMTC1, PPFIA3, KIT, GNAQ, ELAVL4, BRSK2, MLLT11, CAPN3, PARD6A, MPRIP, ASPHD1, EFHD1, CNTN4,
MAP3K9, TCEA2, TAFA4, CLSTN1, KCNB2, IQSEC1, CDH8, ATOH7, CDC42BPB, PNLDC1, DLGAP1, SEC62, SDR16C5, MAP1B, FABP6, GPR6, PWWP2B, DAB1, SYT12, NDUFV1, REEP5, PTPRN2, GJC2, KIF1A, SLC6A15,
ZNF365, HTR2C, GRK3, FBXO2, LIG4, BLCAP, SNCA, PPP1R16B, ULK2, LYNX1-SLURP2, PIP4K2A, KCNA1, GRIN2C, GABRB2, INPP4A, ESRRG, GLS2, SHISA4, PIGZ, GABRB1, KCNK10, ENPP2, PTPRR, PTPRM, EPB41L1,
SYT5, DGKE, FBXL16, NUAK1, CYFIP2, CRHR1, GLIS1, DYNC1I1, SYNGR1, ATP2B3, CDK17, RERE, GNG13, CEND1, B4GALT6, PIP5K1B, MAPRE2, GNAL, FEZ1, DDAH1, PLEKHA6, PPA1, KIF3C, NPM2, EPCAM,
LARP1, ARHGDIG, LDB3, MYO16, SPIN1, CACNG3, CDS1, ATP8A2, SATB1, RNF220, RGS7, KCNC2, FGF9, EVI5L, MAPK9, SGPP2, PIP4K2B, YPEL1, TAFA2, PPM1F, MBNL2, PPM1E, HSPA12B, MAP7, TEF,
ADCY2, NT5DC3, ENPP5, EPHB6, ELAVL2, DNM3, ISLR2, EPB41L3, ITPK1, SPTB, CA7, CACNA2D1, GDPD5, CCDC68, THRB, SYT9, MAPK8IP2, BMPR2, RAB3C, EFNA3, WNK2, AIFM3, MAGEL2, PCNX2, MYRIP,
PNMA8A, HLF, SORBS2, TRPM3, OAT, ATP6V0C, P2RX5, CABP1, FSTL5, GUCY1A1, MYOM2

Gene set: PMC7294636-13062 2020 264 MOESM1 ESM.xls-Table S3-Table S3 PRKCG-like Genes And Their Annotations PRKCG
Study: PMC7294636
